megakaryoblastic
Homo sapiens, Harmonizome dataset GeneRIF Biological Term Annotations

Set type: biological term
Association: gene-biological term associations from literature-supported statements describing functions of genes
Measurement: association by literature curation

Genes (29):
- MNX1 (motor neuron and pancreas homeobox 1)
- FERMT3 (FERM domain containing kindlin 3)
- TLN1 (talin 1)
- RBM15 (RNA binding motif protein 15)
- GNLY (granulysin)
- ITGB3 (integrin subunit beta 3)
- CSF1R (colony stimulating factor 1 receptor)
- JAK2 (Janus kinase 2)
- MPL (MPL proto-oncogene, thrombopoietin receptor)
- PICALM (phosphatidylinositol binding clathrin assembly protein)
- PDGFB (platelet derived growth factor subunit B)
- ERG (ETS transcription factor ERG)
- FURIN (furin, paired basic amino acid cleaving enzyme)
- RBM6 (RNA binding motif protein 6)
- COMT (catechol-O-methyltransferase)
- MRTFA (myocardin related transcription factor A)
- ETV6 (ETS variant transcription factor 6)
- DYRK1A (dual specificity tyrosine phosphorylation regulated kinase 1A)
- TGFB1 (transforming growth factor beta 1)
- ITGA2B (integrin subunit alpha 2b)
- JAK3 (Janus kinase 3)
- A4GALT (alpha 1,4-galactosyltransferase (P1PK blood group))
- ABCG2 (ATP binding cassette subfamily G member 2 (JR blood group))
- PDGFA (platelet derived growth factor subunit A)
- CBFA2T3 (CBFA2/RUNX1 partner transcriptional co-repressor 3)
- GLIS2 (GLIS family zinc finger 2)
- EP300 (EP300 lysine acetyltransferase)
- CD36 (CD36 molecule (CD36 blood group))
- GATA1 (GATA binding protein 1)
